post-transcriptional regulation of gene expression
Xenopus laevis, Gene Ontology annotations

Any process that modulates the frequency, rate or extent of gene expression after the production of an RNA transcript.

Identifier: GO:0010608
Synonyms: posttranscriptional regulation of gene expression
Parent terms: is a regulation of gene expression
Child terms with annotated genes: regulation of translation (86); post-transcriptional gene silencing (10); regulation of RNA stability (73)
Aspect: biological process
Evidence codes: IEA electronic annotation; ISS sequence or structural similarity

Genes annotated directly: acts upstream of or within, ISS (6):
- rc3h1.L (ring finger and CCCH-type domains 1 L homeolog)
- tdrd7.L (tudor domain containing 7 L homeolog)
- fxr1.L (FMR1 autosomal homolog 1 L homeolog)
- nudt21.L (nudix hydrolase 21 L homeolog)
- fxr1.S (FMR1 autosomal homolog 1 S homeolog)
- mettl16.L (methyltransferase 16, RNA N6-adenosine L homeolog)

Genes annotated directly: acts upstream of or within, IEA (6):
rida.S, pum1.S, rida.L, pum2.S, pum2.L, pum1.L

Further genes annotated to more specific terms (138):
habp4.S, ythdf2.S, bzw1.S, srp9.S, cpeb1.S, samd4a.S, rbm24.L, nsun2.S, patl2.L, smyd5.L, ireb2.L, eif4g2.S, sepsecs.L, larp1b.L, nanos1.L, cpeb3.L, secisbp2l.S, lsm14a.S, cnot7.S, zar1.S, ybx1.L, impact.L, pabpc1.L, alkbh1.L, guf1.L,
ago3.L, eif2ak1.L, samd4b.L, shfl.L, fmr1.L, eif4ebp2.L, eif3b.L, fmr1.S, paip2b.L, qtman.S, fto.L, pym1.L, alkbh5.L, fastkd2.L, bzw1.L, etf1.S, paip2b.S, eif3k.S, cirbp.S, dazl.L, ago2.L, dicer1.L, cnot1.L, secisbp2.L, dus3l.L,
dxo.L, fastkd3.L, larp1.L, gdnf.L, habp4.L, zc3h14.L, dis3l2.L, ythdf1.L, cpeb4.L, dcp1a.S, zar1l2.L, ythdf2.L, eif5a2.S, ago4.L, pabpc1l.S, ythdf1.S, mettl14.L, rwdd3.L, dcp2.S, zar1.L, XB5726464.S, lin28a.S, ago2.S, pan3.L, pabpc1.S,
dhx9.L, dcp1b.L, zar1l.L, zar1l.S, cpeb1.L, cpeb3.S, ncbp2.L, zfp36.L, srp9.L, samd4b.S, zfp36l1.L, ddx6.L, nanos3.S, zcchc4.S, dhx29.L, zfp36l2.S, ogfod1.L, larp1.S, app.L, fastkd5.L, zc3h14.S, tpr.S, pabpc4.L, vip.L, elavl1.S,
eefsec.S, tut7.L, zar1l2.S, dcps.L, dcp1a.L, dapl1.S, klhl25.L, fastkd1.L, patl1.L, larp1b.S, pabpc1l.L, cirbp.L, dcp1b.S, dapl1.L, zfp36l2l.S, zfp36l2.L, cnot1.S, tent4b.L, trim71.L, eif4ebp2.S, cpeb4.S, zfp36l1.S, eif4e1b.S, ythdf3.S, lsm14a.L,
samd4a.L, trim71.S, tbrg4.L, pan3.S, dis3l2.S, zfp36l2.2.L, ythdf3.L, naf1.L, eif2s1.S, rbm24.S, dcp2.L, eif3k.L, elavl1.L
